phosphatidylinositol-3,5-bisphosphate phosphatase activity
Canis lupus familiaris, Gene Ontology annotations

Catalysis of the reaction: 1-phosphatidyl-1D-myo-inositol 3,5-bisphosphate + H2O = 1-phosphatidyl-1D-myo-inositol phosphate + phosphate.

Identifier: GO:0106018
Parent terms: is a phosphatidylinositol bisphosphate phosphatase activity
Child terms with annotated genes: phosphatidylinositol-3,5-bisphosphate 5-phosphatase activity (1); phosphatidylinositol-3,5-bisphosphate 3-phosphatase activity (9)
Aspect: molecular function
Evidence codes: IEA electronic annotation

Genes annotated directly (2):
- MTMR7 (myotubularin related protein 7): enables, IEA
- MTMR6 (myotubularin related protein 6): enables, IEA

Further genes annotated to more specific terms (10):
- SYNJ2 (synaptojanin 2)
- MTM1 (myotubularin 1)
- MTMR1 (myotubularin related protein 1)
- MTMR14 (myotubularin related protein 14)
- PTPRQ (protein tyrosine phosphatase receptor type Q)
- SYNJ1 (synaptojanin 1)
- FIG4 (FIG4 phosphoinositide 5-phosphatase)
- MTMR3 (myotubularin related protein 3)
- MTMR4 (myotubularin related protein 4)
- MTMR2 (myotubularin related protein 2)
